ZNF211 (zinc finger protein 211)
Homo sapiens, ChEA3 tissue library, breast

Content: genes co-expressed with the factor in samples of this tissue

Co-expressed genes (300):
HSPA13, ZNF224, VPS54, AC020550.7, TAS2R40, RP11-326C3.4, BIRC8, RP11-484D4.3, NDUFA5P7, OR5D2P, CEP57L1P1, PRDX2P4, ZNF736P1Y, OR10Z1, IGLVV-58, XXBAC-BPG181M17.5, GPR155, STXBP2, RPS12P28, FCRL6, LYPLA1P3, RPL23AP15, MTCO1P30, NIFKP6, OR10V3P,
RPS15AP18, RPL21P123, RP11-157K17.5, AC002486.2, RP11-325E14.2, RPS16P8, GUSBP2, AC000077.2, TXK, RP11-259F16.3, CTD-2285G11.1, TRAV36DV7, TRAV6, AC068522.4, IRF4, SEMG2, AC002543.2, NPM1P45, RP11-405A12.1, RPL5P22, LCK, TAPBPL, GPR150, PIGUP1, MTCO3P1,
CCDC141, ZNF101P2, GRIK5, RPS26P13, WI2-89927D4.1, RBBP6, SEPTIN12, SLC35D2, RP11-779O18.2, UBA52P6, CAPN7, NPM1P31, NPM1P33, BORCS6, SCHIP1, AC141586.5, NPM1P18, OR5BN2P, RPL23AP61, ENTPD1, VN2R3P, VAMP1, NPM1P48, RP11-286H14.4, RNF103,
RPS26P8, XPO6, IGHVII-44-3, RP11-232L2.1, RP11-65J3.6, NPM1P12, RP11-462D18.2, IQCB2P, RP11-106D4.3, RPL23P10, NPM1P46, RPS14P8, HSFY2, KBTBD8, MDGA2, RPL18AP15, RP11-696N14.3, RP11-428G5.7, RPL3L, NPM1P34, RP3-405J10.5, PLPP6, VAMP4, RLIMP1, AC004692.5,
MTCO1P48, GLIPR1L1, RP1-199J3.5, SLAIN2, RP11-85G20.1, PCDHB11, SARAF, NPM1P35, RPS4XP20, ATP6V0E1P1, HNRNPA1P3, RP13-16H11.9, NPM1P6, ACTRT3, SUCLG2P4, GMFG, ASB4, NPM1P52, RP11-244H3.4, TRGV10, TRBV14, RBBP5, DNAJC28, NPM1P9, RP11-330L19.1,
PLA1A, RPL23P2, ANKRD53, ING5, YWHAZP4, ANKRD34A, ANKRD42, RP11-321E2.9, STPG2, CALM1P2, VN2R19P, RP11-574K11.31, MTND5P14, CCDC146, LRRC43, RGN, LCN10, OR10AE1P, RP11-81M19.1, IL4I1, RP11-262D11.2, GCNA, RP11-9J18.1, CYP2F2P, PDILT,
RP11-104C4.6, GOLGA5P1, IGHV3OR16-9, FITM1, ZNF602P, SERPINB10, TRUB2, TRBV18, CEP85L, NPM1P49, NPM1P24, RP11-75L1.2, NOP56P3, CDKN2AIP, KLF4P1, RP3-347M6.2, ELOBP2, CALM1P1, CTD-2161E19.1, ARSF, NPM1P22, RPL18AP14, FAR2P1, RP11-204C16.4, IGLV1-36,
TSPY5P, BBS12, CTD-2122P11.1, ZNF10, TWF1P1, RP11-621K7.1, RP1-303A1.1, NPM1P25, RP11-849F2.10, RNF214, RP11-686D22.3, RP11-288G3.3, POLRMTP1, PLRG1, NPM1P19, RP11-382N13.3, RP11-313M3.1, OR6K1P, RPL21P71, RP11-193H5.8, PABPC1P6, HLA-DMB, AOC2, USP9YP21, TNFRSF18,
ZNF208, CTD-2184D3.1, DEF6, ZNF530, RPS26P4, TCP1P1, RP11-188I24.1, NAP1L3, CCDC24, RPS15AP11, RP11-271C24.3, RP11-624J6.2, RP11-778D9.4, CXCR2, HSPD1P6, RP11-119F7.3, DPP10, XPO6P1, SLC25A5P2, CFAP184, LA16C-306E5.1, YTHDF2P1, ZNF134, AC006386.1, AC012005.1,
MARK2P8, OR2L2, TPM3P8, NPM1P11, CTH, INPP5B, AC025750.5, RP1-232L24.4, SMIM35, RP11-267J23.4, ZNF625-ZNF20, TCF24, TERF2, CNTNAP5, RP11-259P15.3, JMJD6, ATP6V0B, RPL23AP70, NPM1P42, SLC37A3, PACRG, MTCO1P1, DSCR4, SIRT1, RPL5P1,
ZNF728, AC005251.3, RP11-321E2.7, RP11-490K7.4, PTGR2, TTLL13, NPM1P21, CTSLP2, HSPD1P5, SERINC4, ACTG1P17, DNAJC5B, ARHGAP10, PTMAP8, YWHAZP2, CEP76, GRM7, MUCL3, PCDH15, RP11-23J18.1, RP11-115L11.1, CTC-340A15.1, FBXO16, NPM1P29, KLHL28,
NPM1P23, TULP2, CD28, ZNF155, HLA-DPA2, ZNF701, RP3-393P12.1, RP11-341D18.6, ZNF417, PCDHGA2, RP11-182N22.7, BAG3, AC027612.3, POU4F2, AC009963.6, RP11-353H3.1, HSPA1L, HLA-DRB8, PTBP1P, NPM1P37, ZNF266, ANKRD16, YBX1P10, ZNF749, HSPA1A
